regulation of oxidative phosphorylation (GO:0002082)
Homo sapiens, miEAA, GO Annotations indirect mature

microRNAs (224):
hsa-miR-767-5p, hsa-miR-29c-3p, hsa-miR-4519, hsa-miR-582-5p, hsa-miR-297, hsa-miR-1304-3p, hsa-miR-3065-5p, hsa-miR-106b-5p, hsa-miR-4265, hsa-miR-27b-3p, hsa-miR-5089-5p, hsa-miR-520c-3p, hsa-miR-3714, hsa-miR-619-5p, hsa-miR-7107-5p, hsa-miR-27a-3p, hsa-miR-548g-3p, hsa-miR-520h, hsa-miR-665, hsa-miR-6732-5p, hsa-miR-4309, hsa-miR-3136-3p, hsa-miR-181a-5p, hsa-miR-5197-3p, hsa-miR-3613-3p,
hsa-miR-6867-5p, hsa-miR-6086, hsa-miR-1277-5p, hsa-miR-143-5p, hsa-miR-193b-3p, hsa-miR-3927-3p, hsa-miR-423-3p, hsa-miR-6805-5p, hsa-miR-485-5p, hsa-miR-5698, hsa-miR-302b-3p, hsa-miR-5196-5p, hsa-miR-1289, hsa-miR-493-5p, hsa-miR-520e-3p, hsa-miR-302e, hsa-miR-186-5p, hsa-miR-190a-3p, hsa-miR-6736-3p, hsa-miR-148b-3p, hsa-miR-7114-5p, hsa-miR-93-5p, hsa-miR-6768-3p, hsa-miR-4261, hsa-miR-92a-3p,
hsa-miR-22-5p, hsa-miR-4485-5p, hsa-miR-940, hsa-miR-4716-3p, hsa-miR-122b-5p, hsa-miR-5580-3p, hsa-miR-143-3p, hsa-miR-512-3p, hsa-miR-17-5p, hsa-miR-5589-5p, hsa-miR-4534, hsa-miR-7-2-3p, hsa-miR-9-5p, hsa-miR-4294, hsa-miR-3924, hsa-miR-6501-3p, hsa-miR-32-5p, hsa-miR-6884-5p, hsa-miR-1234-3p, hsa-miR-615-3p, hsa-miR-3115, hsa-miR-4501, hsa-miR-6088, hsa-let-7e-5p, hsa-miR-548av-3p,
hsa-miR-625-5p, hsa-miR-4740-3p, hsa-miR-610, hsa-miR-6835-3p, hsa-miR-6780b-5p, hsa-miR-1304-5p, hsa-miR-122-5p, hsa-miR-5010-3p, hsa-let-7d-5p, hsa-miR-302c-3p, hsa-miR-324-3p, hsa-miR-218-5p, hsa-miR-4428, hsa-miR-29b-3p, hsa-miR-106a-5p, hsa-miR-3652, hsa-miR-330-3p, hsa-miR-6890-3p, hsa-miR-3929, hsa-miR-3199, hsa-miR-6787-3p, hsa-miR-20a-5p, hsa-miR-4500, hsa-miR-155-5p, hsa-miR-520g-3p,
hsa-miR-1976, hsa-miR-484, hsa-miR-4639-3p, hsa-miR-6741-5p, hsa-miR-6506-5p, hsa-miR-655-5p, hsa-miR-548b-3p, hsa-miR-6794-5p, hsa-miR-3529-3p, hsa-miR-592, hsa-miR-100-5p, hsa-miR-8081, hsa-miR-5688, hsa-miR-302d-5p, hsa-miR-5011-5p, hsa-miR-526b-3p, hsa-miR-4533, hsa-miR-202-3p, hsa-miR-5192, hsa-miR-6821-5p, hsa-miR-7-1-3p, hsa-miR-6747-3p, hsa-miR-4517, hsa-miR-365b-5p, hsa-let-7c-5p,
hsa-miR-4677-5p, hsa-miR-373-3p, hsa-miR-8055, hsa-miR-4731-5p, hsa-miR-7162-3p, hsa-miR-8082, hsa-miR-7108-5p, hsa-miR-6778-3p, hsa-miR-875-3p, hsa-miR-663b, hsa-let-7a-5p, hsa-miR-24-3p, hsa-miR-937-5p, hsa-miR-3135b, hsa-miR-520b-3p, hsa-miR-4726-3p, hsa-miR-3198, hsa-miR-129-5p, hsa-miR-20b-5p, hsa-miR-134-3p, hsa-miR-335-5p, hsa-miR-943, hsa-miR-6789-3p, hsa-miR-4747-5p, hsa-miR-4668-5p,
hsa-miR-627-5p, hsa-let-7g-5p, hsa-miR-4711-3p, hsa-miR-567, hsa-miR-8052, hsa-miR-4271, hsa-miR-302d-3p, hsa-let-7b-5p, hsa-miR-95-5p, hsa-miR-219b-3p, hsa-miR-4484, hsa-miR-4279, hsa-miR-5583-3p, hsa-miR-548an, hsa-miR-7155-3p, hsa-miR-5001-3p, hsa-miR-23a-3p, hsa-miR-4278, hsa-miR-4722-3p, hsa-miR-4430, hsa-miR-4725-3p, hsa-miR-4322, hsa-miR-2116-5p, hsa-miR-519d-3p, hsa-miR-495-3p,
hsa-miR-2276-3p, hsa-miR-6499-3p, hsa-miR-186-3p, hsa-miR-7160-5p, hsa-miR-302b-5p, hsa-miR-4770, hsa-miR-98-5p, hsa-miR-365a-5p, hsa-miR-223-5p, hsa-miR-372-3p, hsa-miR-4458, hsa-miR-6727-3p, hsa-miR-29a-3p, hsa-miR-6794-3p, hsa-miR-520a-3p, hsa-miR-4478, hsa-miR-4433a-3p, hsa-miR-302a-3p, hsa-miR-142-3p, hsa-miR-26b-5p, hsa-miR-26b-3p, hsa-let-7f-5p, hsa-miR-511-3p, hsa-miR-6831-5p, hsa-miR-2861,
hsa-miR-5579-5p, hsa-miR-1257, hsa-miR-4296, hsa-miR-1268b, hsa-miR-377-5p, hsa-let-7i-5p, hsa-miR-96-5p, hsa-miR-5693, hsa-miR-342-3p, hsa-miR-101-3p, hsa-miR-3686, hsa-miR-124-3p, hsa-miR-4650-3p, hsa-miR-320a-3p, hsa-miR-4708-5p, hsa-miR-6514-5p, hsa-miR-6840-3p, hsa-miR-504-3p, hsa-miR-4280, hsa-miR-520d-3p, hsa-miR-92b-3p, hsa-miR-924, hsa-miR-1268a, hsa-miR-6716-5p
